# pal-1 (Homeobox protein pal-1) (part 3 of 4)

Organism: Caenorhabditis elegans
Source: TF2DNA, genes with a predicted binding site upstream

Predicted targets, continued:
lmd-5, lmn-1, lmp-2, lmtr-2, lnkn-1, lnp-1, lonp-1, lov-1, lpd-2, lpd-5, lpd-7, lpd-8, lpd-9, lpl-1, lpr-1, lpr-2, lpr-3, lpr-6, lpr-7, lron-13, lron-14, lron-3, lron-4, lron-5, lron-6,
lron-8, lron-9, lrp-1, lrpr-1, lrr-1, lrx-1, lsd-1, lsl-1, lsm-3, lsm-5, lsm-8, lst-1, lst-2, lst-4, lsy-12, lsy-13, lsy-2, lsy-27, luc-7L, luc-7L3, lurp-1, lurp-2, lurp-4, lury-1, lys-10,
lys-3, lys-4, lys-5, lys-6, lys-7, lys-8, lys-9, M01B2.12, M01B2.8, M01D7.1, M01E10.3, M01E11.1, M01E5.2, M01E5.3, M01F1.4, M01F1.8, M01G12.10, M01G12.14, M01G12.9, M01G4.1, M01H9.5, M02A10.1, M02B1.4, M02B7.2, M02D8.5,
M02D8.7, M02F4.3, M02G9.4, M03A1.8, M03B6.1, M03B6.5, M03C11.3, M03D4.4, M03E7.2, M03E7.3, M03F4.4, M03F4.6, M03F8.6, M04B2.4, M04B2.7, M04C3.2, M04C9.2, M04C9.3, M04D5.1, M04D8.4, M04D8.8, M04F3.2, M04G7.2, M05B5.1, M05B5.3,
M05D6.1, M05D6.3, M106.2, M106.3, M106.7, M106.8, M110.3, M110.9, M142.5, M142.8, M151.1, M151.2, M151.9, M153.5, M162.15, M162.5, M162.7, M163.10, M163.11, M163.6, M163.7, M163.8, M176.10, M176.11, M176.4,
M18.3, M18.6, M195.2, M195.4, M199.7, M199.8, M199.9, M28.10, M28.2, M28.4, M28.8, M57.1, M57.3, M6.4, M60.7, M7.12, M70.2, M70.3, M79.2, M88.3, M88.4, mab-10, mab-20, mab-3, mab-5,
mab-7, maco-1, madf-10, madf-2, madf-3, madf-5, madf-6, maf-1, mafr-1, mag-1, mage-1, magi-1, magu-1, magu-2, mai-1, mals-1, mam-1, mam-2, mam-3, mam-4, mam-5, mam-6, mam-7, mam-8, manf-1,
mans-3, maph-1.1, maph-1.3, marb-1, marc-1, marc-2, marc-5, mask-1, mat-1, math-1, math-10, math-13, math-17, math-18, math-19, math-2, math-20, math-22, math-23, math-24, math-25, math-29, math-3, math-30, math-32,
math-33, math-35, math-37, math-38, math-39, math-4, math-40, math-41, math-42, math-43, math-44, math-46, math-47, math-48, math-49, math-5, math-50, math-6, math-8, mau-2, mbf-1, mbl-1, mboa-1, mboa-3, mboa-4,
mboa-6, mboa-7, mbtr-1, mca-1, mcat-1, mcd-1, mce-1, mcm-10, mcm-2, mcm-3AP, mcm-6, mcm-7, mcp-1, mct-3, mctp-1, mdf-1, mdh-2, mdss-1, mdt-1.2, mdt-18, mdt-21, mdt-22, mdt-27, mdt-28, mdt-31,
mdt-4, mdt-6, mdt-8, mdt-9, mec-17, mec-18, mec-2, mec-3, mec-5, mec-6, mec-7, mec-8, mecr-2, med-1, med-2, mef-2, meg-4, mei-1, mei-2, mek-2, mekk-3, mel-26, mel-28, mel-46, melo-1,
melo-3, memb-1, memb-2, memi-2, memi-3, men-1, mep-1, mes-6, mesp-1, met-1, met-2, metl-13, metl-17, metl-18, metl-2, metl-5, metl-6, metr-1, mex-1, mex-3, mex-5, mfap-1, mfb-1, mff-2, mfsd-13.2,
mfsd-6, mfsd-8.3, mfsd-8.4, mgl-1, mgl-2, mgl-3, mgrn-1, mics-1, micu-1, mif-1, mig-1, mig-10, mig-14, mig-15, mig-18, mig-22, mig-23, mig-32, mig-39, mig-5, mihp-1, mihp-2, mina-1, mis-12, mix-1,
miz-1, mkk-4, mks-1, mks-2, mks-3, mks-6, mksr-1, mlc-3, mlc-4, mlcd-1, mlck-1, mlh-1, mls-1, mlst-8, mlt-10, mlt-2, mlt-4, mlt-7, mltn-10, mltn-11, mltn-12, mltn-13, mltn-2, mltn-4, mltn-6,
mltn-8, mma-1, mmad-1, mms-19, mnat-1, mnp-1, mnr-1, mob-1, moc-3, moc-5, moc-6, mocs-1, mod-1, mod-5, mog-1, mog-2, mog-5, mog-7, molo-1, mom-2, moma-1, mon-2, mop-25.3, mpc-1, mpc-2,
mpk-1, mppa-1, mppb-1, mppe-1, mps-1, mps-3, mps-4, mpst-1, mpst-2, mpst-4, mpst-6, mpst-7, mpz-3, mpz-5, mpz-6, mrp-3, mrp-4, mrp-5, mrpl-1, mrpl-10, mrpl-12, mrpl-13, mrpl-17, mrpl-19, mrpl-2,
mrpl-23, mrpl-24, mrpl-28, mrpl-32, mrpl-34, mrpl-35, mrpl-37, mrpl-39, mrpl-4, mrpl-40, mrpl-41, mrpl-44, mrpl-47, mrpl-49, mrpl-50, mrpl-51, mrpl-54, mrpl-55, mrpl-58, mrpl-9, mrps-10, mrps-15, mrps-17, mrps-18.C, mrps-18A,
mrps-18B, mrps-18C, mrps-2, mrps-21, mrps-22, mrps-23, mrps-25, mrps-26, mrps-27, mrps-28, mrps-31, mrps-33, mrps-34, mrps-5, mrps-6, mrps-7, mrps-9, mrt-1, msd-1, msd-2, msd-3, msh-4, msh-5, msp-152, msp-3,
msp-31, msp-36, msp-53, msp-55, msp-56, msp-64, msp-78, msp-79, msrp-1, msrp-2, msrp-3, msrp-4, msrp-7, mtcu-1, mtcu-2, mtd-1, mtig-1, mtk-1, mtl-1, mtl-2, mtm-1, mtm-6, mtm-9, mtpn-1, mtr-4,
mtre-1, mtrf-1L, mua-3, mul-1, mup-2, mut-16, mut-7, mutd-1, mvb-12, mxl-1, myo-5, myo-6, myrf-1, myrf-2, nab-1, nac-1, nac-2, nadk-2, nap-1, nape-1, nars-1, nas-1, nas-10, nas-12, nas-13,
nas-15, nas-19, nas-2, nas-20, nas-21, nas-22, nas-23, nas-25, nas-27, nas-29, nas-3, nas-30, nas-36, nas-37, nas-38, nas-39, nas-4, nas-5, nas-6, nas-8, nasp-2, natc-1, natc-2, nath-10, ncam-1,
ncap-1, nccd-1, nceh-1, ncl-1, ncr-1, ncs-5, ncs-6, ncs-7, ncx-10, ncx-2, ncx-3, ncx-4, ncx-5, ncx-6, ncx-7, ncx-9, ndab-2, ndc-80, ndg-4, ndk-1, ndua-13, ndua-5, ndua-7, ndub-10, ndub-2,
ndub-5, ndub-7, ndub-8, nduc-2, nduf-2.2, nduf-5, nduf-6, ndus-8, nduv-2, ndx-1, ndx-2, ndx-3, ndx-7, ned-8, nekl-1, nekl-4, nemp-1, nep-11, nep-13, nep-15, nep-16, nep-17, nep-18, nep-19, nep-2,
nep-21, nep-22, nep-23, nep-25, nep-3, nep-4, nep-5, nep-8, nepr-1, nex-1, nex-4, nfi-1, nfki-1, nfs-1, nfx-1, nfya-2, nfyc-1, ngp-1, nhr-100, nhr-101, nhr-102, nhr-103, nhr-104, nhr-105, nhr-106,
nhr-107, nhr-108, nhr-113, nhr-114, nhr-115, nhr-116, nhr-118, nhr-119, nhr-123, nhr-125, nhr-126, nhr-127, nhr-128, nhr-132, nhr-135, nhr-136, nhr-138, nhr-139, nhr-143, nhr-144, nhr-146, nhr-147, nhr-148, nhr-149, nhr-15,
nhr-152, nhr-154, nhr-156, nhr-159, nhr-161, nhr-162, nhr-163, nhr-164, nhr-165, nhr-166, nhr-169, nhr-17, nhr-171, nhr-172, nhr-173, nhr-177, nhr-18, nhr-180, nhr-185, nhr-190, nhr-192, nhr-194, nhr-195, nhr-199, nhr-201,
nhr-202, nhr-203, nhr-207, nhr-208, nhr-209, nhr-211, nhr-215, nhr-220, nhr-221, nhr-223, nhr-225, nhr-227, nhr-228, nhr-229, nhr-23, nhr-233, nhr-235, nhr-237, nhr-238, nhr-241, nhr-242, nhr-246, nhr-247, nhr-248, nhr-249,
nhr-25, nhr-250, nhr-253, nhr-254, nhr-255, nhr-256, nhr-257, nhr-258, nhr-259, nhr-260, nhr-261, nhr-266, nhr-269, nhr-271, nhr-272, nhr-275, nhr-278, nhr-281, nhr-286, nhr-288, nhr-290, nhr-3, nhr-31, nhr-32, nhr-34,
nhr-35, nhr-37, nhr-38, nhr-39, nhr-4, nhr-43, nhr-44, nhr-45, nhr-5, nhr-52, nhr-53, nhr-55, nhr-57, nhr-58, nhr-59, nhr-60, nhr-62, nhr-64, nhr-68, nhr-69, nhr-7, nhr-70, nhr-71, nhr-72, nhr-73,
nhr-76, nhr-78, nhr-79, nhr-8, nhr-82, nhr-87, nhr-89, nhr-90, nhr-91, nhr-92, nhr-94, nhr-95, nhr-98, nhr-99, nhx-1, nhx-6, nhx-8, nid-1, nimk-1, nipa-1, nipi-3, nish-1, nkat-3, nkb-1, nkb-2,
nkcc-1, nlp-1, nlp-10, nlp-101, nlp-119, nlp-13, nlp-15, nlp-17, nlp-20, nlp-25, nlp-27, nlp-28, nlp-29, nlp-30, nlp-31, nlp-32, nlp-33, nlp-35, nlp-41, nlp-47, nlp-5, nlp-52, nlp-56, nlp-58, nlp-59,
nlp-61, nlp-62, nlp-63, nlp-68, nlp-7, nlp-71, nlp-76, nlp-78, nlp-8, nlp-80, nlp-82, nlp-89, nlt-1, nmad-1, nmat-1, nmat-2, nmgp-1, nmtn-1, nmy-1, nmy-2, nmy-3, noa-1, noah-2, noca-1, noca-2,
nol-10, nol-16, nol-56, nol-58, nol-6, nol-9, nola-3, nonu-1, nos-1, nos-3, npax-2, npax-4, nphp-1, nphp-2, npl-4.1, npl-4.2, npp-10, npp-12, npp-14, npp-16, npp-18, npp-19, npp-20, npp-24, npp-25,
npp-6, npp-9, npr-10, npr-11, npr-12, npr-13, npr-15, npr-16, npr-18, npr-22, npr-27, npr-29, npr-3, npr-31, npr-38, npr-4, npr-40, npr-42, npr-45, npr-6, npr-9, nprl-2, nprl-3, nra-1, nra-3,
nra-4, nrde-2, nrde-3, nrf-5, nrf-6, nrfl-1, nrx-1, nse-1, nse-4, nsf-1, nspa-1, nspa-10, nspa-3, nspa-6, nspa-7, nspa-9, nspb-1, nspb-10, nspb-11, nspb-12, nspb-2, nspb-6, nspd-1, nspd-4, nspd-5,
nspd-7, nspe-1, nspe-2, nspe-5, nspe-6, nspe-7, nspf-1, nspf-2, nspg-10, nspg-11, nspg-13, nspg-14, nspg-3, nspg-5, nspg-6, nspg-7.2, nsph-1.1, nsph-2, nsph-3.1, nsph-3.2, nsph-4.3, nssp-1, nssp-12, nssp-14, nssp-17,
nssp-19, nssp-20, nssp-23, nssp-28, nssp-3, nssp-30, nssp-35, nssp-36, nssp-38, nssp-39, nssp-4, nssp-43, nssp-45, nssp-47, nssp-50, nssp-52, nssp-55, nssp-56, nssp-6, nssp-60, nssp-61, nssp-64, nssp-66, nssp-67, nssp-7,
nssp-74, nssp-78, nssp-80, nssp-81, nssp-82, nssp-83, nssp-85, nssp-87, nssp-91, nstp-10, nstp-2, nstp-3, nstp-5, nstp-7, nstp-8, nstp-9, nsun-4, nsy-4, nsy-7, nta-1, nte-2, ntfc-1, nth-1, ntl-11, ntl-2.2,
ntl-3, ntl-4, ntl-9, ntr-2, nuaf-1, nuaf-3, nubp-1, nucb-1, nucl-1, nud-1, nuo-1, nuo-3, nuo-4, nuo-5, nxt-1, nyn-1, nyn-2, nyn-3, oac-14, oac-17, oac-19, oac-20, oac-22, oac-23, oac-26,
oac-32, oac-40, oac-41, oac-42, oac-43, oac-44, oac-45, oac-48, oac-50, oac-53, oac-56, oac-59, oac-6, oac-8, oac-9, oatr-1, oaz-1, obr-1, obr-4, ocam-1, ocr-1, ocr-2, ocr-3, oct-2, odd-2,
odr-10, odr-2, ogdh-1, ogr-2, oig-1, oig-2, old-2, oma-1, oma-2, ooc-5, oops-1, ops-1, orai-1, orc-1, orc-2, orc-3, osm-12, osm-3, osm-5, osm-6, osm-8, osp-1, ost-1, osta-1, osta-2,
ostf-4, otpl-2, otpl-4, otpl-5, otpl-8, otub-4, oxi-1, paa-1, pab-1, pab-2, pabp-2, pac-1, paf-1, pafo-1, pak-1, pak-2, pal-1, pals-10, pals-15, pals-16, pals-18, pals-19, pals-20, pals-22, pals-3,
pals-30, pals-32, pals-33, pals-36, pals-37, pals-39, pals-4, pals-40, pals-5, pals-7, pals-8, pam-1, paml-1, pana-1, panl-2, panl-3, pap-1, pap-2, pap-3, papl-1, par-1, par-3, par-4, par-6, parg-1,
parg-2, parn-1, parp-1, parp-2, pars-1, pars-2, pas-1, pas-3, pas-4, pas-6, pas-7, pash-1, pat-2, pat-3, pat-6, pat-9, patr-1, pax-2, pbs-1, pbs-2, pbs-3, pbs-4, pbs-7, pcaf-1, pcbd-1,
pcdr-1, pcf-11, pch-2, pck-1, pck-2, pck-3, pcn-1, pcp-1, pcp-2, pcp-3, pcp-5, pcs-1, pct-1, pcyt-2.2, PDB1.1, pde-1, pde-12, pde-3, pdf-2, pdfr-1, pdha-1, pdhb-1, pdhk-2, pdi-1, pdp-1,
pdpr-1, pdr-1, pdxk-1, peb-1, pei-2, peli-1, pelo-1, pepm-1, pept-1, pept-3, perm-1, perm-2, perm-3, perm-4, perm-5, pes-1, pes-10, pes-2.1, pes-2.2, pes-5, pezo-1, pfd-1, pfd-3, pfd-5, pfd-6,
pfk-1.2, pfkb-1.2, pfn-3, pfs-2, pfut-1, pgal-1, pgam-5, pgk-1, pgl-1, pgl-3, pgm-2, pgm-3, pgp-1, pgp-10, pgp-11, pgp-13, pgp-14, pgp-2, pgp-4, pgp-6, pgp-8, pgp-9, pgph-1, pgph-2, pgs-1,
pha-1, phaf-1, phat-1, phat-4, phat-7, phat-8, phb-1, phf-15, phf-31, phf-5, phg-1, phip-1, phkb-1, pho-10, pho-11, pho-12, pho-4, pho-6, pho-7, picc-1, picd-1, pid-1, pid-2, pid-3, pid-4,
pie-1, pif-1, piga-1, pigc-1, pigg-1, pigl-1, pigm-1, pigq-1, pigs-1, pigt-1, pigu-1, piit-1, pik-1, pink-1, pinn-4, pipp-4P, pir-2, pitp-1, pitr-1, pitr-3, pitr-5, pix-1, pkc-2, pkc-3, plag-15,
plc-1, plc-3, plg-1, plk-1, plk-2, plk-3, plp-1, plp-2, plpp-1.2, plpp-1.3, plrg-1, plst-1, plx-2, pmk-1, pmk-3, pmlr-1, pmp-2, pmp-5, pmpl-1, pms-2, pmt-1, pnc-1, pnc-2, pnk-4, pnn-1,
pno-1, pnp-1, pod-2, pola-1, pold-1, pole-1, pole-2, pole-4, polk-1, poml-1, poml-2, popl-5, pot-1, pot-2, ppat-1, ppcd-1, ppfr-2, ppfr-4, ppgn-1, pph-4.2, pph-6, ppk-1, ppk-3, ppm-1.A, ppt-1,
ppw-1, ppw-2, pqbp-1.1, pqbp-1.2, pqe-1, pqm-1, pqn-10, pqn-13, pqn-16, pqn-25, pqn-29, pqn-31, pqn-35, pqn-36, pqn-37, pqn-39, pqn-41, pqn-51, pqn-52, pqn-57, pqn-62, pqn-67, pqn-68, pqn-70, pqn-71,
pqn-73, pqn-76, pqn-78, pqn-79, pqn-80, pqn-82, pqn-84, pqn-90, pqn-91, pqn-96, praf-3, prde-1, prdh-1, prdx-2, prdx-3, prg-1, prg-2, prhg-1, prk-1, prk-2, prkl-1, prmn-1, prmt-1, prmt-5, prmt-6,
prmt-7, prmt-9, pro-1, pro-2, pro-3, prp-18, prp-21, prp-3, prp-39, prp-4, prp-40, prp-9, prpf-4, prps-1, prx-1, prx-10, prx-11, prx-12, prx-13, prx-14, prx-3, prx-5, prx-6, pry-1, psa-3,
psf-1, psf-2, psf-3, psme-3, psme-4, pssy-1, pssy-2, pst-1, pst-2, pstk-1, ptc-3, ptd-2, ptp-1, ptp-3, ptp-5.1, ptp-5.2, ptp-5.3, ptp-8, ptpn-22, ptps-1, ptr-1, ptr-10, ptr-14, ptr-16, ptr-17,
ptr-19, ptr-20, ptr-21, ptr-22, ptr-23, ptr-24, ptr-4, ptr-5, ptr-6, ptr-8, ptr-9, ptrg-1, pud-1.1, pud-1.2, pud-2.1, pud-2.2, pud-3, pudl-1, puf-11, puf-12, puf-5, puf-7, puf-8, pugs-10, pugs-2,
pugs-5, pugs-6, pus-1, pwp-1, pxd-1, pxf-1, pxmp-4, pxn-1, pxn-2, pycr-1, pyk-1, qua-1, R01B10.2, R01E6.7, R01H2.1, R01H2.2, R01H2.4, R02D3.8, R02D5.10, R02D5.4, R02D5.8, R02E4.1, R02E4.2, R02F11.1, R02F11.10,
R02F11.3, R02F2.1, R02F2.4, R02F2.5, R02F2.6, R02F2.7, R02F2.8, R03C1.1, R03E9.2, R03G8.1, R03G8.3, R03G8.6, R03H10.2, R03H10.4, R03H10.5, R03H10.6, R03H10.7, R04A9.1, R04A9.3, R04A9.6, R04A9.7, R04B3.1, R04B3.3, R04B5.1, R04B5.11,
R04B5.5, R04B5.6, R04D3.4, R04E5.8, R04F11.2, R05A10.2, R05A10.7, R05D11.9, R05D3.12, R05D3.3, R05D3.5, R05D3.6, R05D3.9, R05D7.1, R05D7.2, R05F9.9, R05G6.11, R05G6.12, R05G6.5, R05G6.9, R05G9.1, R05G9.5, R05H10.1, R05H10.3, R05H11.1,
R05H5.3, R05H5.4, R05H5.7, R06A10.3, R06A10.5, R06B10.1, R06B10.7, R06C7.6, R06F6.12, R06F6.8, R07A4.3, R07B1.11, R07B1.13, R07B1.7, R07B1.9, R07B7.2, R07B7.8, R07B7.9, R07C12.3, R07C3.13, R07C3.3, R07E3.6, R07E4.1, R07E4.3, R07E4.5,
R07E5.11, R07E5.17, R07G3.7, R07H5.11, R08A2.1, R08B4.3, R08C7.12, R08C7.5, R08D7.5, R08E3.2, R08E3.3, R08E5.1, R08F11.4, R09A8.2, R09A8.5, R09B5.11, R09D1.12, R09E10.13, R09E10.5, R09E12.9, R09F10.8, R09H10.1, R09H10.2, R09H10.5, R09H3.2,
R102.10, R102.11, R102.3, R102.4, R102.8, R105.1, R106.1, R107.2, R107.9, R10D12.1, R10D12.10, R10D12.6, R10D12.7, R10D12.8, R10E12.2, R10E4.11, R10E4.3, R10E4.6, R10E4.7, R10E4.9, R10E8.1, R10E8.3, R10E8.5, R10E8.6, R10E9.3,
R10F2.6, R10H1.1, R10H10.3, R10H10.7, R11.3, R11.4, R119.3, R11A8.1, R11D1.1, R11D1.2, R11D1.3, R11D1.7, R11E3.1, R11F4.1, R11F4.3, R11G1.2, R11G1.7, R11G11.3, R11H6.2, R12A1.3, R12B2.2, R12B2.7, R12B2.8, R12C12.10, R12C12.5,
R12C12.8, R12C12.9, R12E2.13, R12E2.14, R12E2.15, R12E2.6, R12E2.8, R12H7.4, R13A1.1, R13A1.3, R13D11.1, R13D11.10, R13D11.3, R13D11.4, R13H4.2, R13H4.7, R13H7.2, R13H9.6, R144.10, R144.11, R144.12, R144.13, R144.19, R144.3, R148.3,
R148.5, R148.7, R151.1, R151.4, R155.4, R160.10, R160.3, R166.2, R186.3, R186.8, R193.2, R52.4, R52.6, R53.5, R74.2, R74.7, rab-10, rab-21, rab-28, rab-3, rab-30, rab-33, rab-35, rab-37, rab-39,
rabn-5, rabr-2, rabr-3, rabr-4, rabs-5, rabx-5, rac-2, rad-50, rad-51, rad-54.L2, rad-8, rae-1, raga-1, ragc-1, ram-2, ran-5, rars-1, rars-2, ras-1, ras-2, rba-1, rbc-1, rbd-1, rbg-3, rbm-12,
rbm-17, rbm-22, rbm-25, rbm-3.1, rbm-3.2, rbm-34, rbm-5, rbm-7, rbmx-2, rbpl-1, rbr-2, rcan-1, rcat-1, rcd-1, rcq-5, rcs-1, rde-1, rde-11, rde-2, rdl-1, rdy-2, rec-1, rec-8, ref-1, ref-2,
rei-1, rei-2, rep-1, repo-1, rev-1, rev-3, rfc-1, rfc-3, rfc-4, rfgp-1, rfgp-2, rfip-2, rfl-1, rft-2, rfth-1, rga-1, rga-2, rga-4, rga-5, rga-9, rgef-1, rgl-1, rgs-2, rgs-3, rgs-4,
rgs-5, rgs-6, rha-2, rheb-1, rhr-2, rhy-1, ric-19, ric-7, rict-1, rig-1, ril-1, ril-2, rimb-1, riok-2, rlbp-1, rle-1, rmd-1, rmd-5, rme-1, rme-2, rmh-2, rml-3, rml-5, rnf-1, rnf-113,
rnf-126, rnf-5, rnh-1.0, rnh-1.3, rnh-2, rnp-1, rnp-2, rnp-7, rnst-2, rod-1, rol-3, rol-6, rol-8, rom-4, rom-5, romo-1, rop-1, rpa-2, rpa-3, rpac-40, rpap-3, rpb-11, rpb-12, rpb-2, rpb-4,
rpb-5, rpb-9, rpc-11, rpc-2, rpc-25, rpia-1, rpl-10L, rpl-11.1, rpl-12, rpl-13, rpl-14, rpl-17, rpl-22, rpl-23, rpl-23A.1, rpl-23A.2, rpl-26, rpl-27, rpl-27A, rpl-28, rpl-29, rpl-34, rpl-35, rpl-36, rpl-36A,
rpl-37.1, rpl-37.2, rpl-37A, rpl-4, rpl-42, rpl-6, rpl-7, rpl-8, rpl-9, rplp-0, rpn-11, rpn-12, rpn-2, rpn-3, rpn-6.1, rpn-6.2, rpn-7, rpn-8, rpn-9, rpoa-12, rpoa-2, rps-10, rps-11, rps-13, rps-14,
rps-15A, rps-17, rps-18, rps-2, rps-23, rps-24, rps-26, rps-27, rps-27A, rps-28, rps-3A, rps-6, rps-7, rps-8, rpsa-1, rpt-4, rpt-5, rpt-6, rrf-1, rrf-3, rrp-1, rrp-8, rrsr-1, rsbp-1, rsef-1,
rsf-1, rskd-1, rskn-1, rskn-2, rsks-1, rsl-24D1, rsp-1, rsp-3, rsp-5, rsp-6, rsp-7, rsr-2, rsy-1, rtfo-1, rtkn-1, rund-1, ruvb-2, sacm-1L, sad-1, saeg-2, sago-2, sahd-1, sam-4, sams-3, sams-4,
sams-5, san-1, sao-1, sap-140, sap-49, sar-1, sars-1, sas-1, sas-4, sas-5, sas-7, sav-1, sax-7, sbp-1, scav-2, scav-3, scav-5, scav-6, scbp-2, scc-2, scc-3, scd-1, scl-1, scl-10, scl-12,
scl-14, scl-15, scl-17, scl-18, scl-25, scl-26, scl-27, scl-5, scl-8, scly-1, scp-1, scpl-1, scpl-4, scrm-1, scrm-2, scrm-5, scrm-6, scrm-7, scrm-8, scrt-1, sdc-1, sdc-3, sdf-9, sdhb-1, sdz-10,
sdz-11, sdz-12, sdz-14, sdz-15, sdz-18, sdz-20, sdz-23, sdz-24, sdz-26, sdz-3, sdz-30, sdz-31, sdz-34, sdz-35, sdz-36, sdz-5, sdz-6, sdz-9, sea-1, seb-3, sec-10, sec-20, sec-23, sec-24.2, sec-31,
sec-5, sec-6, sec-61.B, sec-62, sec-8, secs-1, sedl-1, seip-1, sek-1, sek-3, sek-4, sek-5, sek-6, sel-1, sel-11, sel-12, sel-5, sel-9, seld-1, selt-1.1, selt-1.2, sem-4, semi-1, semo-1, sep-1,
ser-1, ser-2, ser-6, serr-1, sesn-1, set-1, set-13, set-14, set-17, set-2, set-20, set-22, set-26, set-27, set-28, set-3, set-30, set-32, set-6, sfrp-1, sft-1, sftb-1, sftb-2, sftb-6, sftd-3,
sfxn-1.1, sfxn-1.2, sfxn-1.4, sfxn-1.5, sgcb-1, sgk-1, sgn-1, sgt-1, shc-1, shc-2, shc-3, shw-1, shw-3, sid-1, sid-2, sid-3, sid-5, sig-7, sike-1, simr-1, sin-3, sinh-1, sipa-1, sir-2.1, sir-2.2,
sir-2.3, skih-2, skp-1, skpo-2, skpt-1, skr-1, skr-13, skr-16, skr-17, skr-18, skr-2, skr-20, skr-3, skr-6, skr-8, skr-9, slc-17.3, slc-17.7, slc-17.8, slc-25A10, slc-25A18.2, slc-25A21, slc-25A26, slc-25A42, slc-28.1,
slc-28.2, slc-30A5, slc-30A9, slc-36.1, slc-36.3, slc-36.5, slc-46A, slc-9B.1, slc-9B.2, slcf-2, slcr-46.1, slcr-46.3, sld-2, sld-5, slfl-4, slfl-5, sli-1, slmp-1, slr-2, sluh-7, slx-1, sma-1, sma-3, sma-4, sma-6,
smap-1, smc-4, smc-5, smc-6, smcl-1, smcr-8, smex-1, smf-2, smf-3, smg-1, smg-2, smg-4, smg-5, smg-6, smg-8, smg-9, smim-14, smn-1, smo-1, smoc-1, smp-1, smr-1, smrc-1, smrd-1, sms-1,
sms-2, sms-3, sms-5, smu-2, smut-1, smz-1, smz-2, snap-1, snap-29, snb-2, snb-6, snf-10, snf-11, snf-2, snf-6, snf-8, snfc-5, snn-1, snpc-1.1, snpc-1.3, snpc-1.4, snpc-3.1, snpc-4, snr-1, snr-3,
snr-4, snr-5, snr-6, snr-7, snrp-27, snrp-40.2, snt-4, snt-7, snu-13, snu-23, snx-1, snx-13, snx-17, snx-27, soap-1, soc-1, soc-3, sod-2, sod-5, sol-1, sop-2, sop-3, sor-3, sorb-1, spas-1,
spat-1, spat-2, spc-2, spcs-1, spd-1, spd-2, spd-3, spd-5, spdl-1, spds-1, spe-11, spe-12, spe-15, spe-21, spe-27, spe-29, spe-36, spe-38, spe-4, spe-40, spe-42, spe-43, spe-45, spe-46, spe-47,
spe-48, spe-49, spe-5, spe-54, spe-57, spe-58, spe-9, spex-1, spex-3, spg-7, sph-1, sphk-1, spi-1, spi-3, spi-4, spig-1, spig-11, spig-15, spig-17, spig-20, spig-4, spig-5, spig-9, spin-1, spin-2,
spin-3, spin-4, spl-1, spl-3, spon-1, spot-1, spp-12, spp-13, spp-14, spp-15, spp-19, spp-2, spp-22, spp-25, spp-3, spp-30, spp-4, spp-5, spp-6, spp-8, spr-2, spr-3, sprp-4, sprr-1, sprr-2,
spsb-2, spsp-1, spt-5, sptf-2, sptf-3, sptl-1, sptl-3, spv-1, sqd-1, sqr-1, sqrd-1, sqst-1, sqt-1, sqt-2, sqt-3, sqv-1, sqv-2, sqv-3, sqv-5, sqv-8, sra-17, sra-18, sra-20, sra-21, sra-22,
sra-23, sra-24, sra-25, sra-26, sra-27, sra-28, sra-3, sra-30, sra-32, sra-33, sra-38, sra-4, sra-6, sra-7, sra-8, sra-9, srab-1, srab-11, srab-13, srab-14, srab-18, srab-20, srab-23, srab-25, srab-4,
srap-1, srb-12, srb-13, srb-15, srb-18, srb-19, srb-5, srb-6, srb-7, srb-9, srbc-1, srbc-10, srbc-11, srbc-12, srbc-13, srbc-14, srbc-16, srbc-18, srbc-19, srbc-20, srbc-21, srbc-24, srbc-25, srbc-26, srbc-29,
srbc-3, srbc-30, srbc-31, srbc-33, srbc-34, srbc-36, srbc-37, srbc-38, srbc-39, srbc-40, srbc-42, srbc-43, srbc-45, srbc-48, srbc-5, srbc-50, srbc-54, srbc-56, srbc-57, srbc-58, srbc-60, srbc-61, srbc-62, srbc-66, srbc-67,
srbc-68, srbc-7, srbc-71, srbc-75, srbc-76, srbc-77, srbc-78, srbc-79, srbc-8, srbc-84, srbc-9, srd-1, srd-12, srd-15, srd-16, srd-17, srd-18, srd-2, srd-20, srd-23, srd-26, srd-27, srd-28, srd-29, srd-3,
srd-31, srd-35, srd-38, srd-39, srd-40, srd-41, srd-43, srd-44, srd-46, srd-48, srd-49, srd-51, srd-53, srd-54, srd-55, srd-58, srd-59, srd-61, srd-63, srd-65, srd-69, srd-7, srd-70, srd-74, srd-75,
srdf-2.1, srdh-1, sre-1, sre-11, sre-12, sre-13, sre-14, sre-19, sre-2, sre-20, sre-21, sre-22, sre-24, sre-26, sre-27, sre-28, sre-29, sre-3, sre-31, sre-34, sre-38, sre-39, sre-4, sre-40, sre-41,
sre-42, sre-46, sre-47, sre-48, sre-49, sre-50, sre-51, sre-52, sre-54, sre-55, sre-7, sre-8, sre-9, srf-2, srf-3, srg-1, srg-10, srg-11, srg-13, srg-14, srg-15, srg-17, srg-2, srg-23, srg-25,
srg-27, srg-31, srg-32, srg-33, srg-34, srg-36, srg-37, srg-38, srg-39, srg-40, srg-42, srg-45, srg-47, srg-48, srg-50, srg-51, srg-53, srg-54, srg-55, srg-57, srg-58, srg-59, srg-60, srg-61, srg-66,
srg-67, srg-68, srg-69, srg-8, srg-9, srgp-1, srh-1, srh-10, srh-102, srh-104, srh-105, srh-11, srh-111, srh-115, srh-118, srh-120, srh-122, srh-125, srh-127, srh-131, srh-133, srh-136, srh-139, srh-140, srh-141,
srh-147, srh-15, srh-159, srh-16, srh-166, srh-167, srh-169, srh-170, srh-171, srh-172, srh-173, srh-174, srh-177, srh-178, srh-18, srh-183, srh-186, srh-187, srh-190, srh-192, srh-193, srh-195, srh-199, srh-201, srh-203,
srh-204, srh-206, srh-208, srh-210, srh-213, srh-22, srh-223, srh-229, srh-236, srh-239, srh-24, srh-240, srh-243, srh-245, srh-247, srh-250, srh-251, srh-255, srh-257, srh-258, srh-261, srh-265, srh-266, srh-27, srh-275,
srh-276, srh-277, srh-279, srh-281, srh-282, srh-283, srh-286, srh-287, srh-288, srh-290, srh-291, srh-292, srh-295, srh-296, srh-297, srh-298, srh-3, srh-300, srh-304, srh-305, srh-308, srh-33, srh-36, srh-37, srh-38,
srh-4, srh-40, srh-41, srh-42, srh-44, srh-45, srh-48, srh-49, srh-50, srh-52, srh-55, srh-57, srh-59, srh-60, srh-61, srh-67, srh-69, srh-74, srh-76, srh-78, srh-80, srh-82, srh-83, srh-88, srh-92,
srh-97, sri-1, sri-11, sri-13, sri-14, sri-18, sri-25, sri-27, sri-29, sri-30, sri-31, sri-32, sri-33, sri-36, sri-38, sri-39, sri-42, sri-43, sri-45, sri-47, sri-48, sri-5, sri-57, sri-6, sri-60,
sri-65, sri-67, sri-69, sri-7, sri-74, sri-77, sri-78, sri-9, srj-10, srj-11, srj-13, srj-14, srj-15, srj-16, srj-19, srj-20, srj-21, srj-22, srj-23, srj-26, srj-27, srj-29, srj-32, srj-33, srj-37,
srj-38, srj-4, srj-45, srj-49, srj-57, srj-8, srlf-1, srlf-13, srlf-14, srlf-15, srlf-16, srlf-17, srlf-2, srlf-24, srlf-26, srlf-29, srlf-33, srlf-34, srlf-36, srlf-5, srlf-6, srlf-7, srm-1, srm-2, srm-5,
srn-1, srp-1, srp-5, srp-6, srr-1, srr-10, srr-5, srr-7, srr-8, srsx-1, srsx-11, srsx-13, srsx-15, srsx-17, srsx-18, srsx-2, srsx-21, srsx-24, srsx-25, srsx-26, srsx-27, srsx-28, srsx-29, srsx-31, srsx-32,
srsx-36, srsx-37, srsx-6, srsx-7, srsx-9, srsy-1, srt-1, srt-11, srt-13, srt-14, srt-15, srt-17, srt-18, srt-2, srt-20, srt-22, srt-25, srt-27, srt-3, srt-30, srt-31, srt-32, srt-34, srt-38, srt-39,
srt-4, srt-40, srt-43, srt-45, srt-47, srt-5, srt-50, srt-52, srt-53, srt-54, srt-55, srt-59, srt-6, srt-62, srt-63, srt-64, srt-65, srt-7, srt-70, srt-71, srt-72, srt-73, srt-74, srt-8, sru-1,
sru-12, sru-15, sru-18, sru-19, sru-21, sru-22, sru-23, sru-25, sru-26, sru-27, sru-33, sru-35, sru-37, sru-4, sru-40, sru-44, sru-47, sru-48, sru-6, sru-8, sru-9, srv-1, srv-10, srv-11, srv-13,
srv-15, srv-17, srv-19, srv-22, srv-25, srv-26, srv-27, srv-28, srv-29, srv-3, srv-30, srv-31, srv-32, srv-34, srv-4, srv-5, srv-6, srv-7, srv-8, srw-10, srw-100, srw-103, srw-108, srw-109, srw-11,
srw-113, srw-12, srw-120, srw-121, srw-122, srw-123, srw-129, srw-13, srw-132, srw-134, srw-136, srw-137, srw-138, srw-14, srw-140, srw-141, srw-142, srw-143, srw-144, srw-15, srw-16, srw-17, srw-20, srw-21, srw-22,
srw-3, srw-30, srw-31, srw-32, srw-33, srw-34, srw-36, srw-38, srw-4, srw-40, srw-41, srw-42, srw-43, srw-48, srw-51, srw-53, srw-55, srw-56, srw-57, srw-58, srw-6, srw-60, srw-61, srw-62, srw-63,
srw-67, srw-69, srw-7, srw-71, srw-72, srw-73, srw-8, srw-84, srw-87, srw-88, srw-9, srw-94, srw-95, srw-96, srx-10, srx-102, srx-104, srx-105, srx-110, srx-111, srx-112, srx-113, srx-12, srx-125, srx-128,
srx-129, srx-130, srx-135, srx-136, srx-137, srx-16, srx-17, srx-18, srx-2, srx-20, srx-21, srx-29, srx-3, srx-32, srx-33, srx-34, srx-35, srx-38, srx-41, srx-42, srx-46, srx-47, srx-50, srx-53, srx-56,
srx-58, srx-59, srx-6, srx-62, srx-63, srx-64, srx-65, srx-67, srx-68, srx-73, srx-74, srx-76, srx-78, srx-80, srx-84, srx-85, srx-86, srx-87, srx-88, srx-90, srx-93, srx-95, srx-96, srxa-1, srxa-10,
srxa-12, srxa-13, srxa-15, srxa-16, srxa-2, srxa-4, srxa-5, srxa-8, srxa-9, srz-1, srz-100, srz-101, srz-102, srz-103, srz-104, srz-11, srz-16, srz-18, srz-19, srz-20, srz-23, srz-24, srz-25, srz-28, srz-31,
srz-32, srz-38, srz-4, srz-42, srz-53, srz-6, srz-61, srz-63, srz-64, srz-67, srz-72, srz-75, srz-79, srz-83, srz-85, srz-90, srz-91, srz-94, srz-95, srz-96, ssb-1, sshk-1, ssna-1, ssp-10, ssp-11,
ssp-28, ssp-34, ssp-35, ssp-36, ssp-9, ssq-3, ssr-2, sss-1, sssh-1, ssu-2, ssup-72, sta-1, stam-1, stc-1, stdh-1, stdh-2, stdh-3, stg-2, sti-1, stim-1, stl-1, sto-6, str-1, str-10, str-102,
str-103, str-109, str-112, str-113, str-114, str-115, str-116, str-12, str-120, str-122, str-123, str-129, str-130, str-136, str-138, str-139, str-14, str-140, str-141, str-143, str-144, str-148, str-149, str-151, str-154,
str-155, str-156, str-158, str-159, str-16, str-161, str-162, str-164, str-166, str-168, str-170, str-172, str-173, str-174, str-178, str-18, str-180, str-181, str-185, str-187, str-188, str-196, str-198, str-199, str-2,
str-20, str-200, str-204, str-205, str-206, str-208, str-209, str-211, str-214, str-217, str-220, str-221, str-222, str-223, str-224, str-226, str-227, str-228, str-229, str-23, str-233, str-236, str-238, str-240, str-243
